Organism: Mus musculus
Source: miEAA, GO Annotations indirect mature

microRNAs (1):
mmu-miR-15a-5p

microRNA set: maintenance of ER location (GO:0051685)
